Organism: Caenorhabditis elegans
Source: Gene Ontology annotations
Aspect: cellular component
Evidence codes: IBA biological aspect of ancestor; IC inferred by curator; IDA direct assay; IEA electronic annotation; ISS sequence or structural similarity; NAS non-traceable author statement

Genes annotated directly (8):
- dop-3 (Dopamine receptor 3): located in, IC PMID:15378064
- eat-4 (Major facilitator superfamily (MFS) profile domain-containing protein;putative vesicular glutamate transporter eat-4): is active in, IBA | located in, ISS (part of hippocampal neuron) PMID:9870947
- flwr-1 (Calcium channel flower): located in, IEA
- sam-4 (BLOC-1-related complex subunit 5): is active in, IBA | located in, IDA PMID:25329901
- slc-17.1 (Sialin): located in, IEA
- snb-1 (Synaptobrevin-1): located in, IEA
- snt-1 (C2 domain-containing protein;Synaptotagmin-1): is active in, IBA | located in, IEA
- unc-17 (Vesicular acetylcholine transporter unc-17): located in, NAS PMID:11245684; IEA

Genes annotated directly: is active in, IBA (14):
snt-2 vglu-2 clic-1 cat-1 mctp-1 vglu-3 snn-1 sph-1 DH11.5 cla-1 snt-5 snt-3 unc-47 unc-13

GO term: synaptic vesicle membrane
The lipid bilayer surrounding a synaptic vesicle.
Identifier: GO:0030672
Parent terms: is a exocytic vesicle membrane; part of synaptic vesicle
